NBPF15
Homo sapiens, miEAA, miRTarBase mature

microRNAs (17):
hsa-miR-30d-3p hsa-miR-93-5p hsa-miR-641 hsa-miR-8060 hsa-miR-1324 hsa-miR-1260b hsa-miR-3942-3p hsa-miR-7154-5p hsa-miR-769-5p hsa-let-7b-5p hsa-miR-615-3p hsa-miR-549a-3p hsa-miR-766-3p hsa-miR-3617-5p hsa-miR-30e-3p hsa-miR-1250-3p hsa-miR-30a-3p
